Transcription factor: SOX13 (SRY-box transcription factor 13) (part 1 of 2)
Species: Homo sapiens
Database: TFLink, small- and large-scale evidence

Targets (7196):
A1BG, A1CF, A2M, AAAS, AADAT, AAK1, AAMDC, AANAT, AAR2, AARS1, AARS2, ABAT, ABCA10, ABCA3, ABCA4, ABCA5, ABCA9, ABCB10, ABCB7, ABCB9, ABCC10, ABCC2, ABCC3, ABCC4, ABCC6,
ABCF1, ABCF2, ABCG1, ABHD10, ABHD11, ABHD12, ABHD13, ABHD14A, ABHD14A-ACY1, ABHD14B, ABHD3, ABHD5, ABHD8, ABI1, ABI2, ABITRAM, ABL1, ABLIM1, ABLIM3, ABR, ABRACL, ABRAXAS1, ABRAXAS2, ABT1, ABTB3,
ACAA1, ACACA, ACACB, ACAD8, ACADM, ACADS, ACADSB, ACADVL, ACAP3, ACAT1, ACBD4, ACBD5, ACBD7, ACD, ACE2, ACER3, ACIN1, ACKR2, ACLY, ACO1, ACOT2, ACOT6, ACOT7, ACOX1, ACOX2,
ACOX3, ACP1, ACP2, ACP5, ACSF2, ACSF3, ACSL1, ACSL3, ACSL4, ACSL5, ACSL6, ACSM1, ACSM2A, ACSM2B, ACSM3, ACSM5, ACSS1, ACSS2, ACSS3, ACTB, ACTG1, ACTL6A, ACTL6B, ACTN1, ACTN4,
ACTR1B, ACTR3, ACTR6, ACTR8, ACVR1, ACVR1C, ACVR2A, ACY1, ACY3, ACYP2, ADA, ADAM10, ADAM11, ADAM15, ADAM17, ADAM22, ADAM28, ADAM8, ADAMTS17, ADAMTS7, ADAMTSL2, ADAMTSL5, ADAP1, ADAP2, ADAR,
ADARB1, ADAT2, ADCY10, ADCY5, ADCY6, ADD1, ADD3, ADGRA3, ADGRB3, ADGRF3, ADGRG3, ADGRG6, ADGRG7, ADH1B, ADH1C, ADH4, ADH5, ADH6, ADHFE1, ADK, ADM, ADNP, ADPGK, ADPRM, ADPRS,
ADRA1A, ADRA1D, ADRM1, ADSL, ADSS1, AEBP2, AEN, AFDN, AFF1, AFF4, AFG1L, AFG2A, AFM, AFMID, AFP, AGA, AGAP1, AGAP3, AGBL2, AGBL5, AGFG1, AGFG2, AGGF1, AGK, AGL,
AGMAT, AGMO, AGO1, AGO2, AGPAT3, AGPS, AGR2, AGRN, AGT, AGXT, AGXT2, AHCTF1, AHCYL1, AHCYL2, AHI1, AHNAK, AHR, AHRR, AHSA2P, AHSG, AIDA, AIFM2, AIG1, AIMP1, AIMP2,
AIRIM, AJAP1, AJUBA, AK3, AK4, AK5, AK6, AK7, AK9, AKAIN1, AKAP1, AKAP10, AKAP11, AKAP17A, AKAP3, AKAP7, AKAP8, AKAP8L, AKIRIN1, AKR1B10, AKR1C1, AKR1C3, AKR1C4, AKR1D1, AKT1S1,
ALAD, ALAS1, ALB, ALCAM, ALDH1A2, ALDH2, ALDH3A1, ALDH3A2, ALDH3B1, ALDH5A1, ALDH7A1, ALDH9A1, ALDOA, ALDOC, ALG1, ALG10, ALG10B, ALG11, ALG1L1P, ALG3, ALG5, ALG8, ALKBH1, ALKBH2, ALKBH3,
ALKBH7, ALOX12B, ALOXE3, ALPK2, ALPL, ALS2, AMACR, AMBP, AMBRA1, AMD1, AMDHD1, AMDHD2, AMER1, AMN1, AMOT, AMOTL2, AMPD2, AMT, ANAPC1, ANAPC13, ANAPC15, ANAPC16, ANAPC2, ANAPC5, ANG,
ANGEL1, ANGEL2, ANGPTL1, ANGPTL8, ANKDD1B, ANKEF1, ANKHD1, ANKHD1-EIF4EBP3, ANKMY1, ANKMY2, ANKRA2, ANKRD1, ANKRD10, ANKRD11, ANKRD12, ANKRD13A, ANKRD13D, ANKRD16, ANKRD17, ANKRD18A, ANKRD2, ANKRD20A4P, ANKRD23, ANKRD24, ANKRD26,
ANKRD34A, ANKRD36, ANKRD37, ANKRD39, ANKRD40, ANKRD46, ANKRD50, ANKRD53, ANKRD62, ANKRD65, ANKS1A, ANKS4B, ANKUB1, ANLN, ANO10, ANO3, ANO6, ANO8, ANP32A, ANP32B, ANP32E, ANXA10, ANXA11, ANXA2, ANXA2R,
ANXA4, ANXA9, AOPEP, AOX1, AP1AR, AP1B1, AP1G2, AP1M2, AP1S1, AP1S3, AP2A2, AP2B1, AP3B2, AP3S1, AP3S2, AP4B1, AP4E1, AP4M1, AP5B1, AP5M1, APAF1, APBA3, APBB1, APBB2, APC,
APEX1, APH1A, API5, APLF, APLP1, APLP2, APMAP, APOA1, APOA2, APOA5, APOB, APOBEC3B, APOBEC3C, APOBEC3D, APOC1, APOC2, APOC3, APOC4, APOE, APOF, APOH, APOL1, APOL2, APOL6, APOLD1,
APOM, APP, APPBP2, APPL1, APPL2, APRT, APTX, AQP10, AQP3, AQP7, AQP9, AQR, ARAP3, ARB2A, ARCN1, AREL1, ARF3, ARF5, ARF6, ARFGAP1, ARFGAP2, ARFGAP3, ARG1, ARG2, ARGLU1,
ARHGAP1, ARHGAP11A, ARHGAP12, ARHGAP22, ARHGAP24, ARHGAP25, ARHGAP26, ARHGAP32, ARHGAP33, ARHGAP4, ARHGAP45, ARHGDIA, ARHGDIB, ARHGEF1, ARHGEF12, ARHGEF16, ARHGEF17, ARHGEF18, ARHGEF2, ARHGEF28, ARHGEF37, ARHGEF39, ARHGEF7, ARID1A, ARID1B,
ARID2, ARID3B, ARID4A, ARID5A, ARID5B, ARIH1, ARK2N, ARL14EP, ARL14EPL, ARL17A, ARL4A, ARL4D, ARL5B, ARL6IP1, ARL6IP5, ARL6IP6, ARL8B, ARMC5, ARMC9, ARMCX5, ARNT, ARPC2, ARPC3, ARPC5L, ARPP19,
ARRB1, ARRB2, ARRDC1, ARRDC3, ARSB, ARSD, ARSF, ARSH, ARSK, ARSL, ART4, ARV1, ARVCF, ARX, ASAH1, ASAH2, ASAP2, ASB1, ASB17, ASB3, ASB4, ASB6, ASCC1, ASCC2, ASF1A,
ASF1B, ASGR1, ASGR2, ASH1L, ASL, ASMTL, ASPH, ASPM, ASPSCR1, ASTN2, ASXL1, ASXL2, ATAD1, ATAD2, ATAD2B, ATAD3A, ATAD3B, ATAT1, ATF1, ATF3, ATF6, ATF7IP, ATF7IP2, ATG10, ATG12,
ATG14, ATG16L1, ATG3, ATG4B, ATG5, ATIC, ATL2, ATM, ATMIN, ATN1, ATOH8, ATOSA, ATP11A, ATP11B, ATP13A2, ATP13A3, ATP13A4, ATP1A1, ATP1B1, ATP1B3, ATP23, ATP2A2, ATP2B1, ATP2B4, ATP2C1,
ATP5F1B, ATP5F1E, ATP5MC2, ATP5MF, ATP5MF-PTCD1, ATP5PB, ATP6V0A1, ATP6V0A2, ATP6V0E1, ATP6V0E2, ATP6V1B2, ATP6V1C1, ATP6V1G2, ATP6V1G2-DDX39B, ATP6V1H, ATP7A, ATP7B, ATPAF2, ATPSCKMT, ATR, ATRIP, ATRN, ATXN1, ATXN1L, ATXN2,
ATXN2L, ATXN7L3, AUNIP, AURKA, AURKAIP1, AURKB, AUTS2, AVIL, AVL9, AVPI1, AXIN2, AZGP1, AZI2, AZIN1, B2M, B3GALT6, B3GAT3, B3GNT2, B3GNT8, B4GALNT1, B4GALT1, B4GALT2, B4GALT3, B4GALT4, B4GALT5,
B4GALT7, B4GAT1, BAALC, BABAM1, BACE1, BACH1, BAG1, BAG2, BAG6, BAHCC1, BAIAP2, BAMBI, BANF1, BANP, BAP1, BAP18, BARD1, BARHL1, BATF, BATF2, BAX, BAZ1B, BAZ2A, BAZ2B, BBC3,
BBOX1, BBS1, BBS10, BBS12, BBX, BCAM, BCAP31, BCAR1, BCAR3, BCAS3, BCAS4, BCAT1, BCAT2, BCDIN3D, BCKDHB, BCKDK, BCL10, BCL11B, BCL2L11, BCL6, BCL7C, BCL9, BCL9L, BCLAF1, BCO1,
BCO2, BCORL1, BCR, BCS1L, BDH1, BDNF, BECN1, BEND3, BEND6, BEST1, BET1, BEX1, BFAR, BFSP1, BHLHA15, BHLHE40, BICDL1, BICDL2, BICRAL, BIK, BIN1, BIRC2, BIRC6, BIVM, BKGD,
BLOC1S1, BLOC1S2, BLOC1S4, BLOC1S5, BLOC1S5-TXNDC5, BLOC1S6, BLTP3A, BLVRA, BMERB1, BMF, BMI1, BMP4, BMPR1A, BMPR2, BMS1, BNIP3, BNIP3L, BOD1, BOD1L1, BOLA1, BORA, BORCS5, BORCS7, BORCS7-ASMT, BORCS8,
BPHL, BPIFB1, BPIFB2, BPNT1, BPTF, BRCA1, BRCA2, BRD1, BRD2, BRD3, BRF2, BRI3, BRICD5, BRME1, BRMS1L, BROX, BRWD1, BSDC1, BSG, BST2, BTAF1, BTBD1, BTBD10, BTBD16, BTBD18,
BTBD19, BTBD3, BTD, BTF3L4, BTG1, BTG2, BTK, BTN3A2, BUD13, BUD31, BZW1, BZW2, C11orf52, C11orf68, C11orf98, C12orf57, C12orf76, C14orf119, C16orf46, C16orf95, C17orf75, C18orf21, C19orf12, C19orf25, C19orf47,
C19orf53, C1D, C1GALT1, C1orf105, C1orf116, C1orf198, C1orf35, C1orf52, C1orf53, C1orf56, C1orf74, C1QBP, C1QL4, C1QTNF6, C1RL, C1S, C2, C21orf91, C22orf46P, C2CD2, C2CD4A, C2CD5, C2orf15, C2orf42, C2orf68,
C2orf72, C2orf76, C2orf81, C2orf92, C3, C3orf38, C3orf86P, C4BPA, C4BPB, C4orf33, C4orf36, C5, C5orf15, C5orf34, C5orf63, C6, C6orf132, C6orf47, C6orf52, C6orf62, C6orf89, C7orf25, C8A, C8B, C8G,
C8orf33, C8orf58, C8orf82, C8orf88, C9, CA2, CA5A, CA8, CAAP1, CAB39, CABIN1, CABLES1, CABLES2, CABP1, CACNA1D, CACNA2D4, CACNG2, CACYBP, CADM1, CADM2, CADPS, CADPS2, CAGE1, CALB1, CALD1,
CALHM4, CALHM5, CALM1, CALM2, CALM3, CALR, CALU, CAMK1, CAMK2D, CAMK2N1, CAMLG, CAMSAP2, CAMSAP3, CAMTA2, CAND1, CANT1, CANX, CAP2, CAPG, CAPN10, CAPN11, CAPN3, CAPN5, CAPN7, CAPNS1,
CAPRIN1, CAPRIN2, CAPS, CAPS2, CAPZA2, CAPZB, CARD10, CARD19, CARF, CARHSP1, CARINH, CARMIL2, CARNMT1, CARS2, CASC3, CASD1, CASK, CASKIN1, CASKIN2, CASP2, CASP4, CASP6, CASP9, CAST, CASTOR2,
CASTOR3P, CASZ1, CATSPERB, CATSPERD, CATSPERG, CAVIN2, CBFA2T2, CBFB, CBLL1, CBLN2, CBLN3, CBS, CBX1, CBX2, CBX3, CBX4, CBY1, CC2D1A, CCAR1, CCAR2, CCDC102B, CCDC107, CCDC116, CCDC117, CCDC121,
CCDC124, CCDC125, CCDC126, CCDC127, CCDC134, CCDC137, CCDC138, CCDC144NL, CCDC148, CCDC149, CCDC15, CCDC150, CCDC154, CCDC157, CCDC159, CCDC170, CCDC174, CCDC177, CCDC183, CCDC192, CCDC195, CCDC22, CCDC25, CCDC34, CCDC38,
CCDC43, CCDC57, CCDC59, CCDC6, CCDC68, CCDC7, CCDC71, CCDC77, CCDC83, CCDC86, CCDC88A, CCDC88C, CCDC90B, CCDC92, CCDC97, CCDC9B, CCL16, CCL20, CCL26, CCN2, CCN5, CCNB1, CCNB1IP1, CCNB3, CCNC,
CCND1, CCND3, CCNDBP1, CCNE2, CCNF, CCNG1, CCNG2, CCNH, CCNI, CCNJ, CCNK, CCNL1, CCNL2, CCNO, CCNP, CCNT2, CCNYL1, CCP110, CCPG1, CCS, CCSAP, CCSER2, CCT2, CCT3, CCT4,
CCT6A, CCT7, CCT8, CCZ1, CCZ1B, CD14, CD164, CD22, CD24, CD274, CD2BP2, CD300LG, CD302, CD320, CD36, CD37, CD46, CD55, CD63, CD68, CD7, CD70, CD72, CD74, CD86,
CD8A, CD99, CDADC1, CDC14A, CDC14B, CDC25B, CDC25C, CDC26, CDC37L1, CDC40, CDC42, CDC42EP1, CDC42EP4, CDC42SE1, CDC50A, CDC73, CDCA2, CDCA5, CDCA8, CDH2, CDH23, CDH24, CDHR2, CDIP1, CDIPT,
CDK11A, CDK12, CDK17, CDK18, CDK19, CDK2AP1, CDK4, CDK5, CDK5R1, CDK5RAP1, CDK5RAP2, CDK5RAP3, CDK6, CDK8, CDK9, CDKAL1, CDKL1, CDKL3, CDKL4, CDKL5, CDKN1A, CDKN1B, CDKN2AIP, CDKN2B, CDKN2C,
CDKN2D, CDON, CDPF1, CDR2, CDV3, CDYL, CEACAM1, CEBPA, CEBPB, CEL, CELF1, CELF3, CELSR1, CELSR3, CEMP1, CENPA, CENPB, CENPC, CENPF, CENPH, CENPP, CENPQ, CENPS, CENPS-CORT, CENPT,
CENPU, CENPW, CEP104, CEP112, CEP120, CEP131, CEP135, CEP152, CEP170, CEP250, CEP295, CEP41, CEP43, CEP55, CEP57, CEP63, CEP68, CEP76, CEP78, CEP95, CEPT1, CERCAM, CERS2, CERS4, CERS6,
CES1, CES2, CETN3, CFAP126, CFAP157, CFAP20, CFAP206, CFAP221, CFAP276, CFAP410, CFAP418, CFAP52, CFAP54, CFAP57, CFAP58, CFAP61, CFAP65, CFAP69, CFAP74, CFAP90, CFAP97, CFAP97D1, CFB, CFD, CFDP1,
CFHR4, CFI, CFL1, CFL2, CFLAR, CGGBP1, CGN, CGRRF1, CHCHD1, CHCHD2, CHCHD7, CHCT1, CHD1L, CHD2, CHD3, CHD6, CHD8, CHD9, CHDH, CHEK1, CHEK2, CHFR, CHI3L2, CHIC2, CHKA,
CHLSN, CHML, CHMP1B, CHMP3, CHMP4C, CHMP5, CHMP6, CHN2, CHODL, CHORDC1, CHP1, CHPF, CHPT1, CHRAC1, CHRD, CHRNA4, CHRNB4, CHST13, CHST15, CHST9, CHSY1, CHURC1, CHURC1-FNTB, CIAO2B, CIAO3,
CIAPIN1, CIDEC, CILK1, CIMIP2C, CIMIP5, CIMIP6, CINP, CIP2A, CIPC, CIRBP, CISD1, CISD2, CISH, CITED2, CITED4, CKAP4, CKAP5, CKS1B, CLASP1, CLASP2, CLASRP, CLBA1, CLCF1, CLCN2, CLCN7,
CLDN1, CLDN11, CLDN14, CLDN15, CLDN16, CLDN23, CLDN4, CLDN6, CLDN7, CLDND2, CLEC16A, CLECL1, CLGN, CLHC1, CLIC1, CLIC4, CLINT1, CLIP1, CLIP2, CLIP4, CLK3, CLK4, CLMN, CLN6, CLN8,
CLNS1A, CLP1, CLPP, CLPTM1, CLPTM1L, CLPX, CLSTN1, CLSTN3, CLTA, CLTB, CLTCL1, CLU, CLUH, CLUL1, CLVS1, CMAS, CMBL, CMC1, CMC2, CMPK1, CMSS1, CMTM3, CMTR1, CMTR2, CNBD2,
CNBP, CNEP1R1, CNIH1, CNIH4, CNKSR3, CNN3, CNNM3, CNNM4, CNOT10, CNOT11, CNOT12, CNOT2, CNOT7, CNOT8, CNOT9, CNP, CNPPD1, CNPY4, CNR1, CNST, CNTD1, CNTNAP1, CNTNAP5, CNTRL, COA1,
COA3, COA5, COA7, COASY, COBLL1, COG1, COG2, COG3, COG4, COG6, COIL, COL16A1, COL19A1, COL1A1, COL27A1, COL4A3, COL4A5, COL9A2, COL9A3, COLEC11, COMMD1, COMMD2, COMMD3-BMI1, COMMD4, COMMD6,
COMMD9, COMT, COMTD1, COPA, COPB1, COPB2, COPG1, COPS2, COPS4, COPS5, COPS6, COPS7A, COPS7B, COPS8, COPS9, COPZ1, COQ10B, COQ5, COQ8B, COQ9, CORO1A, CORO1C, CORO2A, COX10, COX11,
COX16, COX17, COX18, COX19, COX20, COX4I1, COX6C, COX7A2, COX7A2L, COX8A, COXFA4, COXFA4L3, CP, CPA5, CPAMD8, CPAP, CPB2, CPD, CPE, CPEB2, CPEB3, CPLX2, CPLX3, CPN2, CPNE3,
CPNE8, CPOX, CPPED1, CPS1, CPSF1, CPSF2, CPSF3, CPSF4, CPSF4L, CPSF6, CPT1A, CPT2, CRACD, CRADD, CRAMP1, CRB1, CRBN, CRCP, CREB1, CREB3, CREB3L1, CREB3L3, CREB3L4, CREBL2, CREBRF,
CREBZF, CRELD1, CRELD2, CREM, CRHR1, CRIM1, CRIP1, CRIPTO, CRK, CRKL, CRLS1, CROT, CRYBG1, CRYGC, CRYM, CRYZL1, CS, CSAD, CSE1L, CSF3, CSF3R, CSGALNACT1, CSK, CSKMT, CSNK1A1,
CSNK1D, CSNK1E, CSNK1G1, CSNK1G2, CSNK2A1, CSNK2A2, CSPG4, CSPP1, CSRNP1, CSRNP2, CSRNP3, CSRP2, CST3, CST5, CST9, CSTA, CSTB, CSTF1, CSTPP1, CT62, CTBS, CTCF, CTDP1, CTDSP1, CTDSP2,
CTIF, CTNNB1, CTNNBL1, CTNND1, CTR9, CTSA, CTSB, CTSC, CTSD, CTSE, CTSH, CTTNBP2, CTTNBP2NL, CTU1, CTXN1, CTXN2, CTXND1, CUEDC1, CUEDC2, CUL1, CUL2, CUL3, CUL4A, CUL4B, CUL7,
CUL9, CUTA, CUX1, CWC15, CWC25, CXCL12, CXCL17, CXCL2, CXCL8, CXXC1, CXXC5, CYB561D1, CYB5A, CYB5R3, CYB5R4, CYBA, CYBC1, CYBRD1, CYCS, CYGB, CYLD, CYP17A1, CYP19A1, CYP1A1, CYP20A1,
CYP26B1, CYP27A1, CYP2E1, CYP2R1, CYP2W1, CYP3A43, CYP4A11, CYP4F12, CYP4F3, CYP4F8, CYP4V2, CYP7A1, CYP8B1, CYREN, CYRIA, CYTH1, CYTH2, DAAM1, DAB2, DAB2IP, DACT3, DAG1, DAGLA, DAGLB, DALRD3,
DAPK2, DAZAP1, DBF4B, DBI, DBNL, DBP, DBR1, DCAF11, DCAF17, DCAF5, DCBLD1, DCBLD2, DCLRE1B, DCLRE1C, DCP1A, DCP1B, DCPH1, DCTN4, DCTN6, DCTPP1, DCUN1D2, DCUN1D3, DCUN1D4, DCUN1D5, DDA1,
DDAH2, DDB1, DDB2, DDC, DDHD2, DDIT3, DDIT4, DDR1, DDRGK1, DDX1, DDX18, DDX19A, DDX19B, DDX27, DDX31, DDX3X, DDX42, DDX46, DDX47, DDX5, DDX51, DDX55, DDX59, DEAF1, DECR1,
DECR2, DEF6, DEFB1, DEFB121, DEK, DELE1, DEMA1, DENND10, DENND1A, DENND1B, DENND2B, DENND4A, DENND4B, DENND4C, DENND5A, DENND6A, DENR, DEPDC7, DEPP1, DEPTOR, DFFA, DFFB, DGAT1, DGAT2, DGCR6L,
DGCR8, DGKA, DGKD, DGKG, DGKQ, DGLUCY, DHCR24, DHDDS, DHFR2, DHODH, DHRS1, DHRS12, DHRS13, DHRS2, DHRS3, DHRS4L2, DHRS7, DHRS7B, DHRSX, DHX15, DHX16, DHX30, DHX32, DHX33, DHX36,
DHX40, DHX57, DHX8, DHX9, DIABLO, DIAPH1, DIDO1, DIO1, DIP2B, DIP2C-AS1, DIPK1A, DIS3L2, DISC1, DISP1, DISP3, DIXDC1, DKFZp434P228, DKK1, DKKL1, DLC1, DLEU1, DLG4, DLG5, DLGAP4, DLL1,
DLL3, DLST, DLX1, DLX2, DLX6, DMAP1, DMD, DMGDH, DMKN, DMTF1, DMTN, DNAAF1, DNAAF11, DNAAF19, DNAAF3, DNAH11, DNAH14, DNAI1, DNAI7, DNAJA1, DNAJA2, DNAJB1, DNAJB11, DNAJB12, DNAJB2,
DNAJB4, DNAJC10, DNAJC11, DNAJC12, DNAJC14, DNAJC19, DNAJC2, DNAJC24, DNAJC25, DNAJC25-GNG10, DNAJC7, DNAJC8, DNAL4, DNASE1, DNASE1L3, DNER, DNLZ, DNM3, DNMT1, DNMT3A, DNMT3B, DNTTIP1, DOCK4, DOCK6, DOCK7,
DOHH, DOK4, DOK6, DOLK, DOP1A, DOP1B, DORIP1, DOT1L, DPH1, DPH3, DPH5, DPM2, DPP3, DPP4, DPP9, DPY19L1, DPY19L3, DPY19L4, DPY30, DQX1, DR1, DRAP1, DRAXIN, DRC2, DRC4,
DRC7, DRC8, DRC9, DRD3, DRG2, DSC2, DSE, DSP, DST, DSTN, DSTYK, DTD1, DTD2, DTNA, DTWD1, DTX2, DTX3L, DTX4, DTYMK, DUS1L, DUS2, DUSP1, DUSP10, DUSP11, DUSP13B,
DUSP14, DUSP16, DUSP19, DUSP3, DUSP5, DUSP6, DUSP7, DUSP9, DVL1, DVL2, DYNC1LI1, DYNLL1, DYNLRB2, DYNLT2, DYNLT2B, DYNLT3, DYNLT4, DYRK1A, DYRK2, DZIP1, DZIP3, E2F2, E2F3, E2F6, E2F7,
E2F8, E4F1, EAPP, EARS2, EBAG9, EBNA1BP2, EBPL, ECE2, ECH1, ECHDC1, ECI1, ECI2, ECPAS, ECSIT, ECT2, EDA2R, EDC3, EDC4, EDDM13, EDF1, EDN1, EEF1A1, EEF1AKMT2, EEF1AKMT4, EEF1AKMT4-ECE2,
EEF1B2, EEF1D, EEF2, EEFSEC, EEIG1, EEIG2, EEPD1, EFCAB10, EFCAB13, EFCAB14, EFCAB7, EFEMP2, EFHB, EFHC1, EFL1, EFNA1, EFNA3, EFNB1, EFNB2, EFTUD2, EGLN2, EGLN3, EGR3, EHBP1, EHD1,
EHD2, EHF, EHHADH, EHMT1, EHMT2, EI24, EID1, EIF1, EIF1AD, EIF1AX, EIF1B, EIF2B1, EIF2B3, EIF2B4, EIF2B5, EIF2D, EIF2S2, EIF2S3, EIF3A, EIF3B, EIF3E, EIF3F, EIF3G, EIF3H, EIF3J,
EIF3M, EIF4A1, EIF4A2, EIF4E2, EIF4EBP2, EIF4EBP3, EIF4G1, EIF4G2, EIF4G3, EIF4H, EIF5A2, EIF5B, EIPR1, ELAC1, ELAC2, ELAPOR1, ELAPOR2, ELAVL1, ELAVL3, ELF1, ELF2, ELF3, ELK3, ELK4, ELL,
ELL2, ELMO1, ELMOD3, ELN, ELOVL1, ELOVL2, ELOVL5, ELOVL6, ELP1, ELP2, ELP3, EMC1, EMC3, EMC4, EMC7, EMC8, EMC9, EME1, EME2, EMILIN2, EML1, EML2, EMP2, EMSY, EMX1,
ENAH, ENC1, ENDOG, ENDOV, ENHO, ENKD1, ENKUR, ENO1, ENO3, ENOPH1, ENOSF1, ENPP2, ENPP3, ENTPD5, ENTPD6, ENTPD8, ENTR1, ENTREP3, ENY2, EOGT, EOLA1, EOLA2, EP300, EP400P1, EPB41,
EPB41L2, EPB41L4B, EPB41L5, EPC1, EPCAM, EPHA1, EPHA10, EPHA2, EPHB1, EPHB3, EPHB4, EPHX1, EPHX2, EPM2A, EPN1, EPO, EPOR, EPRS1, EPS15, EPS8, EPS8L2, EPS8L3, ERAP1, ERAP2, ERBB2,
ERBB3, ERBIN, ERCC1, ERCC3, ERCC5, ERCC6L2, ERF, ERI1, ERI2, ERICH1, ERLEC1, ERLIN2, ERLN, ERMARD, ERMN, ERN1, ERP29, ERP44, ERRFI1, ESAM, ESCO1, ESF1, ESPL1, ESPN, ESRP2,
ESYT1, ESYT2, ESYT3, ETAA1, ETF1, ETFA, ETFBKMT, ETFDH, ETFRF1, ETHE1, ETNK1, ETNK2, ETS2, ETV1, ETV2, ETV3, ETV4, ETV5, ETV6, EVA1A, EVA1B, EVC, EVC2, EVL, EXD2,
EXD3, EXO5, EXOC2, EXOC3L1, EXOC3L2, EXOC3L4, EXOC4, EXOC5, EXOC6, EXOC6B, EXOSC3, EXOSC6, EXOSC7, EXOSC8, EXOSC9, EXPH5, EXT1, EXT2, EXTL3, EYS, EZH2, EZR, F10, F11, F13B,
F2, F2RL1, F5, F7, FAABTP, FAAH, FAAH2, FABP1, FADS1, FADS3, FAF1, FAH, FAHD1, FAHD2A, FAIM, FAM107B, FAM110C, FAM114A1, FAM114A2, FAM117A, FAM117B, FAM120A, FAM120AOS, FAM120B, FAM131A,
FAM133B, FAM135B, FAM13A, FAM13C, FAM162A, FAM169A, FAM171A2, FAM174A, FAM177A1, FAM185A, FAM186A, FAM187A, FAM193B, FAM20A, FAM20C, FAM216A, FAM217B, FAM219B, FAM220A, FAM227A, FAM227B, FAM228B, FAM234A, FAM237A, FAM241A,
FAM241B, FAM3B, FAM3C, FAM43A, FAM47E, FAM53B, FAM53C, FAM76B, FAM78A, FAM81A, FAM86B1, FAM86C1P, FAM8A1, FAM91A1, FANCA, FANCC, FANCD2, FANCE, FANCI, FANCM, FANK1, FARP1, FASN, FASTK, FASTKD2,
FASTKD5, FAT1, FAU, FAXDC2, FBF1, FBH1, FBLL1, FBLN1, FBN3, FBP1, FBRS, FBXL13, FBXL14, FBXL17, FBXL18, FBXL19, FBXL4, FBXL5, FBXL6, FBXL9P, FBXO11, FBXO15, FBXO16, FBXO17, FBXO2,
FBXO21, FBXO24, FBXO25, FBXO28, FBXO3, FBXO31, FBXO32, FBXO33, FBXO34, FBXO36, FBXO38, FBXO4, FBXO43, FBXO44, FBXO45, FBXO48, FBXO6, FBXO7, FBXO9, FBXW11, FBXW2, FBXW8, FBXW9, FCF1, FCGR2A,
FCGRT, FCHO2, FCHSD2, FCMR, FCRLA, FDFT1, FDX1, FDXR, FEM1B, FER, FERMT1, FERMT3, FEZF1, FGA, FGD4, FGF14, FGF18, FGF20, FGF9, FGFR1, FGFR2, FGFR4, FGFRL1, FGG, FGGY,
FGL1, FH, FHDC1, FHIT, FIBP, FIG4, FILIP1L, FIRRM, FITM1, FITM2, FKBP14, FKBP1A, FKBP1B, FKBP2, FKBP3, FKBP4, FKBP7, FKBP9, FKRP, FKSG49, FKSG59, FKTN, FLCN, FLNA, FLNB,
FLOT1, FLRT3, FLT3LG, FMC1, FMNL1, FMNL2, FMNL3, FMO5, FN1, FNBP1, FNDC3A, FNDC3B, FNDC4, FNIP1, FNIP2, FNTA, FOS, FOSB, FOSL1, FOSL2, FOXA1, FOXA2, FOXA3, FOXC1, FOXJ3,
FOXM1, FOXN2, FOXN3, FOXO1, FOXO3, FOXO4, FOXO6, FOXP1, FOXP2, FOXQ1, FOXRED1, FOXRED2, FPGT, FPR1, FRA10AC1, FRAT1, FRAT2, FRG1, FRK, FRMD3, FRMD4B, FRMD6, FRMD8, FRRS1, FRS2,
FRS3, FSAF1, FSCN1, FSD1, FSD1L, FSIP1, FST, FTCD, FTCDNL1, FTH1, FTL, FTO, FTSJ1, FUBP1, FUBP3, FUOM, FURIN, FUS, FUT2, FUT5, FUT6, FUT8, FXN, FXR1, FXYD1,
FXYD6, FYN, FYRD1, FZD1, FZD2, FZD4, FZD5, FZD6, FZD7, FZD9, G2E3, G3BP1, G3BP2, G6PC1, G6PC3, G6PD, GABARAP, GABARAPL1, GABBR2, GABRE, GADD45A, GADD45B, GALK2, GALNS, GALNT10,
GALNT12, GALNT14, GALNT18, GALNT2, GALNT4, GAMT, GANC, GAPDH, GARIN2, GARS1, GAS2, GAS2L3, GAS7, GASK1B, GATA4, GATA6, GATAD1, GATAD2A, GATAD2B, GATC, GATD3B, GBF1, GBP2, GBX2, GCC2,
GCFC2, GCH1, GCHFR, GCKR, GCLC, GCLM, GCM2, GCN1, GCNT1, GCNT2, GCNT3, GDA, GDAP1L1, GDF11, GDF15, GDF5, GDF9, GDI2, GDPD5, GEM, GEMIN2, GEMIN4, GEMIN5, GEMIN6, GEMIN7,
GEMIN8, GEN1, GET1, GET4, GFI1, GFI1B, GFM1, GFM2, GFPT1, GGA2, GGACT, GGCX, GGH, GGNBP2, GGT1, GGT5, GGT6, GGT7, GHDC, GHITM, GHRHR, GHRL, GID4, GIN1, GINM1,
GINS1, GINS2, GINS3, GINS4, GIPC2, GIPR, GIT1, GIT2, GJB1, GJC2, GLB1, GLB1L, GLB1L2, GLB1L3, GLCE, GLDC, GLG1, GLI4, GLIPR1L1, GLIS2, GLMP, GLRA1, GLRA2, GLRX2, GLRX3,
GLS, GLS2, GLT8D2, GLTPD2, GLUD1, GLUL, GLYATL1, GLYCTK, GLYR1, GMCL1, GMEB2, GMFB, GMPPA, GNA11, GNAI2, GNAI3, GNAL, GNAO1, GNAQ, GNAS, GNB1, GNB1L, GNB2, GNB5, GNE,
GNG4, GNG5, GNG7, GNL3, GNPAT, GNPDA2, GNPNAT1, GNPTAB, GNPTG, GNS, GOLGA1, GOLGA2, GOLGA4, GOLGA5, GOLGA7, GOLGA8A, GOLPH3L, GORASP1, GORASP2, GOSR1, GOSR2, GOT2, GP2, GPAT3, GPATCH3,
GPBP1, GPBP1L1, GPC1, GPC3, GPC6, GPCPD1, GPD1, GPD1L, GPER1, GPHN, GPHRA, GPHRB, GPI, GPN1, GPN2, GPN3, GPNMB, GPR137, GPR137C, GPR146, GPR156, GPR158, GPR160, GPR162, GPR17,
GPR176, GPR19, GPR35, GPR37L1, GPR39, GPR6, GPRC5B, GPRC5C, GPSM2, GPSM3, GPT, GPT2, GPX1, GPX2, GPX3, GPX4, GPX7, GRAMD1A, GRAMD2B, GRAMD4, GRB14, GRB2, GRB7, GREB1, GRIA2,
GRIFIN, GRINA, GRK4, GRK5, GRM1, GRM2, GRSF1, GSDMC, GSDMD, GSE1, GSK3A, GSN, GSPT1, GSR, GSTA4, GSTCD, GSTO1, GSX1, GTF2A1, GTF2A2, GTF2B, GTF2E2, GTF2F2, GTF2H1, GTF2H2C,
GTF2H3, GTF2H4, GTF2I, GTF2IRD1, GTF3A, GTF3C1, GTF3C3, GTF3C4, GTF3C5, GTF3C6, GTPBP1, GTPBP10, GTPBP2, GTPBP3, GUCD1, GUCY1A2, GUF1, GUK1, GUSB, GXYLT1, GYG1, GYG2, GZF1, H1-0, H1-10,
H1-2, H1-4, H2AC11, H2AC20, H2AC21, H2AC4, H2AC6, H2AC7, H2AJ, H2AX, H2BC12, H2BC15, H2BC17, H2BC21, H2BC3, H2BC4, H2BC5, H2BC9, H3-3A, H3C1, H4C1, H6PD, HAAO, HABP4, HACD1,
HACD2, HACE1, HACL1, HADH, HADHA, HADHB, HAGH, HAL, HAMP, HAP1, HAPLN1, HAPSTR1, HARS1, HARS2, HASPIN, HAUS2, HAUS4, HAUS5, HAVCR1, HAX1, HBP1, HBS1L, HCAR3, HCFC2, HCN1,
HCN3, HDAC1, HDAC11, HDAC2, HDAC4, HDAC5, HDAC7, HDDC3, HDGF, HEATR1, HEATR5A, HEATR6, HEBP2, HECTD1, HECTD3, HECTD4, HEG1, HELB, HELLS, HELQ, HELZ, HEPACAM, HERC3, HERC5, HERPUD1,
HERPUD2, HES1, HES4, HES6, HESX1, HEXA, HEXD, HEXIM1, HEXIM2, HEY2, HGD, HGFAC, HHATL, HHIP, HIBADH, HIBCH, HIC2, HID1, HIF1A, HIF1AN, HIGD1A, HIGD2B, HIKESHI, HILPDA, HINFP,
HINT1, HINT3, HIP1, HIPK1, HIPK3, HIRA, HIVEP1, HIVEP2, HJV, HK1, HK2, HLA-DMA, HLF, HM13, HMCES, HMG20B, HMGA1, HMGA2, HMGB1, HMGB2, HMGCR, HMGCS1, HMGCS2, HMGN1, HMGN3,
HMGN4, HMGXB3, HMGXB4, HMMR, HMOX1, HMOX2, HNF1A, HNF1B, HNF4A, HNF4G, HNMT, HNRNPA0, HNRNPA2B1, HNRNPAB, HNRNPD, HNRNPDL, HNRNPF, HNRNPH1, HNRNPK, HNRNPL, HNRNPLL, HNRNPM, HNRNPR, HNRNPU, HNRNPUL1,
HNRNPUL2, HNRNPUL2-BSCL2, HOMER1, HOMEZ, HOOK1, HOOK2, HOXA1, HOXA13, HOXA4, HOXA5, HOXA9, HOXB5, HOXC10, HOXC6, HOXC9, HOXD1, HOXD10, HP, HPCAL1, HPD, HPF1, HPN, HPR, HPS1, HPS3,
HPS4, HPS5, HPX, HRAS, HRCT1, HRG, HRH3, HROB, HS1BP3, HS3ST2, HS3ST3B1, HSCB, HSD11B2, HSD17B11, HSD17B14, HSD17B2, HSD17B4, HSD17B7, HSD3B7, HSF2, HSF2BP, HSF4, HSP90AA1, HSP90AB1, HSP90B1,
HSPA1A, HSPA1B, HSPA1L, HSPA2, HSPA4, HSPA6, HSPA8, HSPA9, HSPB1, HSPB9, HSPBAP1, HSPBP1, HSPD1, HSPE1, HSPE1-MOB4, HSPG2, HSPH1, HTATSF1, HTD2, HTN1, HTR1A, HTR5A, HTRA4, HTT, HUS1,
HUWE1, HVCN1, HYAL1, HYAL2, HYAL3, HYAL4, HYOU1, IARS1, IBTK, ICAM1, ICAM4, ICE1, ICE2, ID1, ID2, IDE, IDH1, IDH3B, IDI1, IER2, IER3, IER3IP1, IER5, IER5L, IFI6,
IFIT5, IFITM2, IFNGR1, IFRD1, IFT122, IFT20, IFT38, IFT43, IFT46, IFT54, IFT56, IFT70A, IFT74, IFT88, IGDCC3, IGF1R, IGF2, IGF2BP1, IGF2BP2, IGF2BP3, IGF2R, IGFALS, IGFBP1, IGFBP6, IGFLR1,
IGHMBP2, IGLV1-51, IGLV5-37, IGSF10, IGSF23, IHH, IKBIP, IKBKG, IKZF3, IKZF4, IKZF5, IL10RB, IL13RA1, IL17F, IL17RB, IL17RC, IL18R1, IL1B, IL1R1, IL1RAP, IL1RN, IL20RA, IL23A, IL32, IL40,
IL4I1, IL4R, IL5, IL6R, IL6ST, IL7, ILF3, ILK, IMMT, IMP3, IMPA1, IMPDH2, INAFM1, INAVA, INCA1, INF2, ING1, ING2, ING5, INHBE, INKA1, INKA2, INO80B, INO80B-WBP1, INO80C,
INO80D, INPP1, INPP5A, INPP5B, INPP5E, INPP5K, INSIG2, INSR, INTS1, INTS12, INTS14, INTS2, INTS4, INTS5, INTS6, INTS7, INTU, INVS, IP6K2, IPMK, IPO11, IPO13, IPO4, IPO9, IPPK,
IQANK1, IQCC, IQCN, IQGAP2, IQGAP3, IQSEC1, IRAK2, IREB2, IRF1, IRF2, IRF2BP2, IRF2BPL, IRF9, IRGQ, IRS1, IRX3, ISCA2, ISCU, ISG15, ISL2, ISLR2, ISM1, ISOC2, IST1, ISX,
ITCH, ITFG2, ITGA1, ITGA2, ITGA3, ITGA6, ITGA7, ITGAE, ITGAL, ITGB1, ITGB1BP1, ITGB1BP2, ITGB3BP, ITGB7, ITIH1, ITIH2, ITIH4, ITLN2, ITM2A, ITPKA, ITPR1, ITPR2, ITPRID2, ITPRIP, ITPRIPL1,
ITPRIPL2, ITSN1, IVD, JADE1, JADE3, JAG1, JAK1, JAK2, JAK3, JAML, JARID2, JMJD1C, JMJD4, JMY, JOSD1, JPT1, JRK, JSRP1, JUN, JUNB, JUND, JUP, KALRN, KANK1, KANK2,
KANK4, KANSL1, KANSL1L, KANSL3, KARS1, KAT14, KAT2A, KAT2B, KAT6A, KAT7, KAT8, KATNA1, KATNBL1, KATNIP, KAZALD1, KAZN, KBTBD2, KBTBD4, KBTBD7, KCNAB2, KCNB1, KCNC1, KCNF1, KCNH1, KCNH6,
KCNJ11, KCNK12, KCNK13, KCNQ2, KCNS2, KCTD11, KCTD14, KCTD18, KCTD20, KCTD3, KCTD5, KCTD6, KCTD9, KDELR1, KDM1A, KDM1B, KDM2A, KDM2B, KDM3A, KDM3B, KDM4C, KDM4D, KDM5A, KDM5B, KDM5D,
KDM6A, KDM6B, KDM7A, KDM8, KDSR, KEAP1, KHDRBS1, KHDRBS3, KHK, KHNYN, KIAA0232, KIAA0319, KIAA0319L, KIAA0513, KIAA0930, KIAA1143, KIAA1217, KIAA1586, KIAA1614, KIAA1671, KIAA1958, KIAA2013, KICS2, KIDINS220, KIF11,
KIF12, KIF13A, KIF13B, KIF15, KIF16B, KIF18A, KIF1B, KIF1C, KIF20B, KIF21A, KIF21B, KIF26B, KIF5B, KIF9, KIFBP, KIFC1, KIFC3, KITLG, KIZ, KLB, KLC1, KLF10, KLF11, KLF14, KLF16,
KLF3, KLF5, KLF6, KLF7, KLHDC1, KLHDC10, KLHDC2, KLHDC4, KLHDC8A, KLHDC8B, KLHDC9, KLHL12, KLHL17, KLHL18, KLHL2, KLHL20, KLHL21, KLHL23, KLHL24, KLHL25, KLHL27, KLHL28, KLHL38, KLHL41, KLHL5,
KLK13, KLKB1, KLLN, KMT2A, KMT2C, KMT2D, KMT2E, KMT5A, KMT5B, KMT5C, KNL1, KNSTRN, KNTC1, KPNA2, KPNA7, KPNB1, KPTN, KRABD2, KRCC1, KREMEN1, KRI1, KRT18, KRT7, KRT8, KRT86,
KRTAP3-1, KRTAP5-5, KRTAP5-7, KRTCAP2, KSR1, KYAT1, KYNU, L3MBTL1, L3MBTL4, LACTB, LACTB2, LACTBL1, LAD1, LAMA3, LAMA5, LAMB1, LAMB2, LAMC1, LAMC3, LAMP1, LAMTOR1, LAMTOR2, LAMTOR3, LAMTOR5, LANCL1,
LAP3, LAPTM4A, LAPTM4B, LARGE1, LARP1, LARP1B, LARS1, LARS2, LASP1, LATS2, LAX1, LCK, LCMT2, LCN12, LCOR, LCORL, LCTL, LDAH, LDB1, LDHA, LDLR, LDLRAD4, LDLRAP1, LEAP2, LEMD1,
LEMD2, LEMD3, LEO1, LFNG, LGALS2, LGALS3BP, LGALS8, LGALSL, LGI3, LGI4, LGMN, LGR4, LGR5, LHFPL4, LHFPL5, LHX1, LHX3, LIG1, LIG4, LIM2, LIMA1, LIMD1, LIME1, LIMK2, LIMS1,
LIN28B, LIN54, LIN7A, LINC02961, LIPT1, LITAFD, LLGL1, LLGL2, LMAN1L, LMBR1, LMBRD1, LMCD1, LMLN, LMNA, LMNTD2, LMO4, LMO7, LNPEP, LNX1, LNX2, LOC102724560, LONP1, LONP2, LONRF1, LONRF3,
LOX, LOXL2, LOXL4, LPAR6, LPCAT3, LPCAT4, LPGAT1, LPIN1, LPIN2, LPIN3, LRAT, LRBA, LRCH3, LRG1, LRIF1, LRIG1, LRIG3, LRMDA, LRP1, LRP10, LRP12, LRP2BP, LRP3, LRP6, LRPAP1,
LRRC1, LRRC23, LRRC27, LRRC28, LRRC36, LRRC37A3, LRRC37B, LRRC40, LRRC41, LRRC43, LRRC46, LRRC47, LRRC56, LRRC57, LRRC58, LRRC59, LRRC71, LRRC75B, LRRC8A, LRRC8D, LRRC8E, LRRC9, LRRD1, LRRIQ3, LRRK1,
LRSAM1, LSAMP, LSG1, LSM11, LSM14B, LSM2, LSM4, LSM5, LSM6, LSM8, LSMEM2, LSR, LSS, LTAP1, LTB4R2, LTBP1, LTBP3, LTBP4, LTBR, LTO1, LUC7L, LUC7L2, LUC7L3, LURAP1L, LUZP1,
LY6G5C, LY6G6D, LY6G6E, LY75, LYNX1, LYRM1, LYRM2, LYRM7, LYZ, LZIC, LZTFL1, LZTS3, MAB21L3, MAB21L4, MACF1, MACO1, MACROD1, MAD1L1, MAD2L1BP, MAD2L2, MAEA, MAF, MAF1, MAFA, MAFB,
MAFF, MAFK, MAG, MAGI1, MAGIX, MAGOH, MAGOHB, MAIP1, MAK16, MAL2, MALSU1, MAMDC2, MAML1, MAML2, MAML3, MAMSTR, MAN1A1, MAN1A2, MAN2A1, MAN2A2, MAN2C1, MANBAL, MANSC1, MAOA, MAOB,
MAP1LC3B, MAP2, MAP2K1, MAP2K2, MAP2K3, MAP2K4, MAP2K5, MAP2K6, MAP3K10, MAP3K11, MAP3K12, MAP3K13, MAP3K14, MAP3K15, MAP3K2, MAP3K3, MAP3K6, MAP3K8, MAP3K9, MAP4, MAP4K3, MAP4K4, MAPDA, MAPK1, MAPK11,
MAPK13, MAPK14, MAPK1IP1L, MAPK6, MAPK8, MAPK8IP1, MAPK8IP2, MAPKAP1, MAPKAPK3, MAPKAPK5, MAPKBP1, MAPRE2, MAPT, MARCHF4, MARCHF5, MARCHF7, MARCHF8, MARCKS, MARCKSL1, MARF1, MARK3, MARK4, MARS2, MARVELD2, MASP1,
MASP2, MAST1, MAST2, MAST4, MASTL, MAT1A, MAT2A, MAT2B, MATCAP1, MATCAP2, MATK, MATN3, MATR3, MAVS, MAZ, MB, MBD2, MBD3, MBD5, MBD6, MBIP, MBL2, MBLAC1, MBLAC2, MBNL1,
MBNL3, MBTD1, MBTPS2, MCAT, MCC, MCCC1, MCCC2, MCEE, MCF2L, MCL1, MCM3AP, MCM4, MCM7, MCM8, MCM9, MCMBP, MCOLN1, MCRIP1, MCRIP2, MCTS1, MCU, MDC1, MDFIC, MDH1, MDH1B,
MDK, MDM2, MDN1, MDP1, MEAK7, MECR, MED1, MED14, MED15, MED18, MED21, MED22, MED23, MED24, MED4, MED6, MED9, MEF2A, MEF2B, MEF2D, MEGF9, MEI1, MEIS1, MEIS2, MEMO1,
MEP1A, MEPCE, MERTK, MESD, MEST, METAP1, METAP1D, METAP2, METTL15, METTL18, METTL21A, METTL22, METTL25, METTL2A, METTL2B, METTL3, METTL5, METTL8, METTL9, MEX3A, MEX3C, MEX3D, MFAP3, MFAP3L, MFF,
MFGE8, MFN1, MFSD1, MFSD11, MGA, MGAT1, MGAT2, MGAT4A, MGAT4B, MGAT5, MGAT5B, MGME1, MGMT, MGRN1, MGST1, MGST2, MGST3, MIA2, MIA3, MIB1, MICAL2, MICALL2, MICOS10, MICOS10-NBL1, MICU1,
MICU2, MICU3, MID1IP1, MIDN, MIEF1, MIEN1, MIGA1, MIGA2, MIIP, MIMS1, MIMS2, MINDY1, MINDY2, MINPP1, MIOS, MIPEP, MIPOL1, MIR1915HG, MIS18BP1, MISFA, MISP3, MITD1, MIX23, MIXL1, MKLN1,
MKNK1, MKNK2, MKRN1, MKRN2, MKRN3, MLF2, MLIP, MLLT1, MLLT10, MLLT3, MLLT6, MLPH, MLXIP, MLXIPL, MLYCD, MMAB, MMD, MMP15, MMP20, MMS19, MMUT, MNAT1, MNMIP1, MNT, MNX1,
MOB4, MOBP, MOCOS, MOGAT1, MOGAT3, MOGS, MOK, MORC2, MORC3, MORF4L1, MORN1, MORN2, MORN3, MOV10, MOV10L1, MPC1, MPDZ, MPG, MPHOSPH10, MPHOSPH6, MPIG6B, MPLKIP, MPND, MPP1, MPPE1,
MPPED2, MPRIP, MPST, MPV17, MPZ, MRAS, MRC2, MRFAP1, MRFAP1L1, MRGBP, MRGPRX4, MRLN, MRM1, MRM2, MRNIP, MRO, MRPL1, MRPL10, MRPL11, MRPL12, MRPL15, MRPL16, MRPL18, MRPL20, MRPL21,
MRPL22, MRPL24, MRPL27, MRPL28, MRPL30, MRPL34, MRPL36, MRPL38, MRPL39, MRPL4, MRPL40, MRPL41, MRPL44, MRPL45, MRPL46, MRPL49, MRPL52, MRPL53, MRPL54, MRPL57, MRPL58, MRPL9, MRPS10, MRPS11, MRPS14,
MRPS15, MRPS16, MRPS17, MRPS18A, MRPS18B, MRPS18C, MRPS2, MRPS21, MRPS23, MRPS24, MRPS25, MRPS26, MRPS27, MRPS31, MRPS33, MRPS34, MRPS35, MRPS6, MRRF, MRS2, MRTFB, MSANTD4, MSH4, MSH5, MSI2,
MSL1, MSMB, MSMO1, MSRB2, MSTO1, MSX1, MT1X, MT2A, MTA2, MTARC1, MTARC2, MTCL2, MTDH, MTERF1, MTERF3, MTERF4, MTF2, MTFR1, MTG1, MTG2, MTHFD1L, MTHFD2, MTHFD2L, MTHFSD, MTIF2
